Organism: Homo sapiens
Source: Harmonizome dataset InterPro Predicted Protein Domain Annotations
Set type: protein domain
Association: protein-protein domain associations by sequence similarity to domain signatures
Measurement: association by computational motif search

Genes (35):
RAPGEF2, HCN1, RAPGEF6, KCNH2, CNNM4, CNGB3, CNGB1, PRKG1, KCNH6, PRKAR1B, PNPLA6, KCNH1, KCNH3, SLC9C2, HCN3, KCNH5, KCNH7, PRKAR1A, RAPGEF3, PNPLA7, SLC9C1, PRKAR2B, CNGA2, PRKAR2A, HCN2,
KCNH4, CNGA1, CNGA3, CNBD1, CNBD2, HCN4, PRKG2, KCNH8, RAPGEF4, CNGA4

Gene list: Cyclic nucleotide-binding domain
Link: https://www.ebi.ac.uk/interpro/entry/IPR000595
